Organism: Homo sapiens
Source: miEAA, miRBase Cluster precursor

microRNAs (2):
hsa-mir-4776-1, hsa-mir-4776-2

microRNA set: chr2 212926257 212926336
